# childhood astrocytic tumor

Organism: Danio rerio
Source: Alliance of Genome Resources disease annotations
Evidence codes: IEA electronic annotation

Associated genes (1):
- rtel1 (regulator of telomere elongation helicase 1): implicated via orthology, IEA based on RTEL1 (Hsa)

Identifier: DOID:3079
Synonyms: juvenile astrocytoma; pediatric astrocytoma
Parent terms: is a malignant astrocytoma
